# E2F4 (E2F transcription factor 4) (part 1 of 5)

Organism: Homo sapiens
Source: GTRD 20.06
Method: at least one ChIP-seq meta-cluster of the factor in the promoter, -1000 to +100 bp from the transcription start site

Bound genes (13697):
A1BG, A1BG-AS1, AAAS, AACS, AADAT, AAGAB, AAK1, AAMDC, AAMP, AANAT, AAR2, AARD, AARS1, AARS2, AARSD1, AASDH, AATF, ABCA11P, ABCA15P, ABCA17P, ABCA2, ABCA3, ABCA5, ABCA7, ABCB10,
ABCB6, ABCB7, ABCB8, ABCB9, ABCC10, ABCC4, ABCC5, ABCD3, ABCD4, ABCE1, ABCF1, ABCF2, ABCF3, ABCG2, ABHD1, ABHD10, ABHD11, ABHD12, ABHD14A, ABHD14A-ACY1, ABHD14B, ABHD15, ABHD16A, ABHD17A, ABHD17B,
ABHD18, ABHD2, ABHD4, ABHD5, ABHD6, ABHD8, ABI1, ABI2, ABITRAM, ABLIM2, ABLIM3, ABO, ABRAXAS1, ABRAXAS2, ABT1, ABTB1, ABTB2, AC000035.1, AC001226.1, AC002128.1, AC002310.2, AC002470.1, AC002550.1, AC004156.1, AC004160.1,
AC004233.2, AC004233.3, AC004263.1, AC004471.1, AC004771.3, AC004771.4, AC004803.1, AC004825.2, AC004839.2, AC004895.1, AC004918.4, AC005229.4, AC005256.1, AC005288.1, AC005329.3, AC005332.1, AC005332.4, AC005342.1, AC005342.2, AC005523.1, AC005614.1, AC005618.1, AC005696.1, AC005759.1, AC005779.2,
AC005785.1, AC005786.2, AC005828.3, AC005828.4, AC005837.4, AC005871.1, AC005920.1, AC006116.9, AC006238.1, AC006299.1, AC006449.2, AC006449.6, AC006483.2, AC006974.2, AC007029.1, AC007250.1, AC007405.3, AC007637.1, AC007656.2, AC007663.3, AC007834.1, AC007881.3, AC007950.2, AC008060.4, AC008115.1,
AC008406.3, AC008443.4, AC008494.3, AC008572.1, AC008608.2, AC008622.2, AC008655.2, AC008667.4, AC008686.1, AC008735.2, AC008736.2, AC008738.1, AC008750.5, AC008764.6, AC008764.7, AC008825.1, AC009065.1, AC009097.4, AC009118.2, AC009126.1, AC009133.4, AC009163.7, AC009309.1, AC009403.2, AC009570.1,
AC009720.1, AC010198.1, AC010205.1, AC010319.3, AC010319.5, AC010325.2, AC010336.1, AC010487.3, AC010504.1, AC010654.1, AC010735.2, AC010761.2, AC010761.5, AC010761.6, AC010894.3, AC010913.1, AC010997.2, AC010997.3, AC010997.5, AC011445.2, AC011466.1, AC011468.5, AC011498.1, AC011500.3, AC011516.1,
AC011815.1, AC012150.1, AC012306.2, AC012313.7, AC012313.9, AC012358.3, AC012366.1, AC012368.1, AC012456.2, AC012615.1, AC012615.2, AC012615.4, AC013394.1, AC013565.3, AC013644.1, AC013726.1, AC015574.1, AC015631.1, AC015726.2, AC015795.1, AC015802.4, AC015813.4, AC015849.2, AC015912.3, AC016027.1,
AC016257.1, AC016405.2, AC016700.3, AC016737.2, AC016738.1, AC016773.1, AC016831.1, AC017083.1, AC017100.1, AC018558.1, AC018761.2, AC018926.2, AC019131.1, AC019349.1, AC020659.2, AC020900.1, AC020910.5, AC020922.3, AC020922.4, AC020978.4, AC021016.3, AC022007.1, AC022098.2, AC022098.4, AC022146.2,
AC022154.1, AC022364.1, AC022509.4, AC022535.1, AC022613.2, AC022784.3, AC023347.1, AC023790.2, AC024651.2, AC025031.4, AC025262.1, AC025283.2, AC025287.2, AC025766.1, AC026124.2, AC026191.1, AC026202.2, AC026202.3, AC026336.3, AC026458.2, AC026691.1, AC026803.2, AC027031.2, AC027307.1, AC027601.4,
AC027644.3, AC027682.6, AC034102.3, AC034102.6, AC044849.1, AC048341.2, AC051619.4, AC051619.8, AC053503.5, AC055716.3, AC063976.1, AC064801.1, AC064836.3, AC067750.1, AC067930.1, AC068205.2, AC068389.2, AC068580.1, AC068675.1, AC068724.1, AC068831.6, AC069148.1, AC069185.1, AC069213.1, AC073046.1,
AC073050.1, AC073263.2, AC073314.1, AC073389.1, AC073508.3, AC073957.1, AC074032.1, AC074044.1, AC074050.2, AC074099.1, AC074135.1, AC074194.1, AC078846.1, AC078850.2, AC078929.1, AC079305.1, AC079305.3, AC079447.1, AC079610.1, AC079949.1, AC079949.2, AC080013.5, AC083843.2, AC083880.1, AC084018.1,
AC084018.2, AC084125.1, AC084864.1, AC087190.2, AC087239.1, AC087277.1, AC087289.2, AC087623.2, AC087752.3, AC090360.1, AC090527.3, AC090607.5, AC090826.2, AC090844.2, AC090912.1, AC091045.1, AC091212.1, AC091271.1, AC091564.6, AC091736.1, AC091965.1, AC092117.1, AC092143.2, AC092279.1, AC092295.1,
AC092468.1, AC092535.4, AC092675.1, AC092807.3, AC092944.1, AC093152.1, AC093249.2, AC093503.1, AC093512.1, AC093904.1, AC096649.1, AC096677.2, AC096920.1, AC097358.2, AC097724.1, AC098850.2, AC098934.4, AC099524.1, AC099811.5, AC100778.3, AC100793.2, AC100810.3, AC100830.2, AC100835.1, AC103702.1,
AC103724.3, AC103952.1, AC104123.1, AC104129.1, AC104472.1, AC104564.2, AC104564.3, AC104662.2, AC104984.1, AC105137.2, AC105935.1, AC106028.2, AC108134.2, AC108488.1, AC110285.5, AC110285.6, AC110769.2, AC112484.1, AC112907.3, AC113398.2, AC114271.1, AC114488.3, AC114489.1, AC114956.1, AC114956.3,
AC116021.1, AC116036.2, AC117394.2, AC118553.1, AC118754.2, AC118755.2, AC120024.1, AC121338.2, AC123595.2, AC125494.1, AC125613.1, AC126175.2, AC127002.2, AC127024.2, AC130343.2, AC131235.3, AC132872.1, AC132872.2, AC133550.3, AC133552.5, AC133865.1, AC133919.2, AC134043.2, AC134349.1, AC134682.1,
AC134772.1, AC135048.3, AC135050.5, AC135178.4, AC137590.2, AC138028.4, AC138466.1, AC139530.1, AC142472.1, AC144836.1, AC145124.1, AC145285.3, AC145285.6, AC147067.1, AC231533.1, AC233280.1, AC233992.1, AC233992.3, AC242426.2, AC242426.3, AC243571.2, AC243585.2, AC243829.1, AC244453.2, AC245014.3,
AC245052.1, AC245140.2, AC254629.1, AC254633.1, ACAA1, ACAA2, ACACA, ACACB, ACAD10, ACAD8, ACAD9, ACADM, ACADS, ACADSB, ACADVL, ACAN, ACAP3, ACAT1, ACAT2, ACBD3, ACBD4, ACBD5, ACBD7, ACCS, ACD,
ACER2, ACER3, ACHE, ACIN1, ACKR2, ACLY, ACO1, ACO2, ACOT13, ACOT7, ACOT8, ACOT9, ACOX1, ACOX3, ACP1, ACP2, ACP5, ACSF3, ACSL1, ACSL3, ACSL4, ACSL6, ACSM3, ACSS2, ACTA2,
ACTB, ACTG1, ACTG1P25, ACTL6A, ACTL6B, ACTMAP, ACTN1, ACTN1-DT, ACTN2, ACTN3, ACTN4, ACTR10, ACTR1A, ACTR1B, ACTR2, ACTR3, ACTR3B, ACTR5, ACTR6, ACTR8, ACVR1, ACVR1B, ACVR1C, ACVR2A, ACVR2B,
ACVR2B-AS1, ACYP1, ACYP2, AD000671.3, ADA, ADA2, ADAM10, ADAM15, ADAM17, ADAM29, ADAM9, ADAMTS10, ADAMTS14, ADAMTS3, ADAMTS4, ADAMTS6, ADAMTSL4, ADAMTSL5, ADAP2, ADAR, ADARB1, ADAT1, ADAT2, ADAT3, ADCK1,
ADCK2, ADCK5, ADCY7, ADCY9, ADD1, ADD2, ADD3-AS1, ADGB, ADGB-DT, ADGRA2, ADGRB2, ADGRB3, ADGRE2, ADGRE3, ADGRF3, ADGRG1, ADGRG3, ADGRG6, ADGRL1, ADGRL1-AS1, ADGRV1, ADH5, ADHFE1, ADIPOR1, ADIPOR2,
ADISSP, ADK, ADNP, ADNP-AS1, ADNP2, ADORA2B, ADPGK, ADPRH, ADPRM, ADPRS, ADRA2A, ADRA2B, ADRA2C, ADRM1, ADSL, ADSS1, ADSS2, ADTRP, AEBP2, AEN, AF067845.5, AF111167.1, AF129075.2, AF129408.1, AF186192.3,
AF213884.3, AF241728.1, AFDN, AFF1, AFF3, AFF4, AFF4-DT, AFG1L, AFG2A, AFG2B, AFG3L1P, AFMID, AFTPH, AGA, AGAP1, AGAP3, AGBL3, AGBL5, AGBL5-AS1, AGFG1, AGFG2, AGGF1, AGK, AGK-DT, AGL,
AGO1, AGO2, AGO3, AGO4, AGPAT1, AGPAT2, AGPAT3, AGPAT4, AGPAT5, AGPS, AGPS-DT, AGRN, AGTPBP1, AGTRAP, AHCTF1, AHCY, AHCYL1, AHCYL2, AHDC1, AHI1, AHI1-DT, AHNAK, AHNAK2, AHRR, AHSA1,
AHSA2P, AIDA, AIFM1, AIFM2, AIG1, AIMP1, AIMP2, AIP, AIRIM, AJUBA, AK1, AK2, AK3, AK4, AK7, AK8, AK9, AKAP1, AKAP1-DT, AKAP10, AKAP11, AKAP13, AKAP17A, AKAP19, AKAP3,
AKAP5, AKAP7, AKAP8, AKAP8L, AKAP9, AKIP1, AKIRIN1, AKIRIN2, AKNAD1, AKR1A1, AKR1B1, AKR1D1, AKR1E2, AKR7A2, AKT1, AKT1S1, AKT2, AKT3, AKTIP, AL008635.1, AL020996.1, AL020997.2, AL021878.2, AL022313.2, AL023803.3,
AL023806.1, AL023881.1, AL031123.2, AL031665.2, AL031710.2, AL031848.2, AL033528.2, AL034548.1, AL035420.3, AL035701.1, AL049597.2, AL049780.2, AL080276.2, AL109614.1, AL109945.1, AL117332.1, AL117335.1, AL118558.3, AL121820.2, AL121829.2, AL121906.1, AL121906.2, AL121944.1, AL132857.1, AL133343.1,
AL133396.2, AL135905.1, AL136131.3, AL136172.1, AL136301.1, AL136309.4, AL136982.7, AL137009.1, AL137060.3, AL137802.2, AL137856.1, AL138762.1, AL138831.1, AL138831.2, AL138895.1, AL139035.1, AL139099.4, AL139246.5, AL139286.2, AL139288.1, AL139384.2, AL139412.1, AL139424.1, AL157813.1, AL157904.1,
AL158152.2, AL158211.3, AL158835.2, AL160291.1, AL160313.1, AL160411.1, AL161668.1, AL161669.3, AL161729.1, AL161756.1, AL161772.1, AL161785.3, AL161937.1, AL162231.2, AL162258.2, AL162274.1, AL162311.3, AL162386.2, AL353708.1, AL353708.3, AL353771.1, AL353801.3, AL353803.4, AL354892.1, AL354919.2,
AL355001.2, AL355075.4, AL355297.2, AL356414.1, AL356441.1, AL356488.2, AL356652.1, AL357078.1, AL357127.1, AL357314.1, AL358472.4, AL358473.1, AL358613.2, AL358790.1, AL358933.1, AL359182.1, AL359258.2, AL359397.1, AL359710.1, AL359711.2, AL359878.1, AL360012.1, AL360270.3, AL365295.1, AL365436.2,
AL390066.1, AL390294.1, AL390719.2, AL390860.1, AL392046.1, AL392172.1, AL442128.2, AL445490.1, AL445685.1, AL449266.1, AL449423.1, AL451042.1, AL451085.1, AL512288.1, AL512598.1, AL513211.1, AL513320.1, AL583722.2, AL589843.1, AL590705.1, AL590714.1, AL590787.1, AL592071.1, AL592424.1, AL596094.1,
AL627171.1, AL645608.8, AL645924.1, AL645939.4, AL645941.1, AL662797.1, AL662844.4, AL691403.2, AL731577.2, AL732314.6, ALAS1, ALCAM, ALDH1A2, ALDH1B1, ALDH1L2, ALDH2, ALDH4A1, ALDH5A1, ALDH6A1, ALDH9A1, ALDOA, ALDOC, ALG1, ALG10, ALG10B,
ALG11, ALG12, ALG13, ALG3, ALG5, ALG6, ALG8, ALG9, ALK, ALKBH2, ALKBH4, ALKBH5, ALKBH6, ALKBH7, ALKBH8, ALMS1, ALOX5, ALOXE3, ALPL, ALS2, ALX4, ALYREF, AMBRA1, AMD1, AMDHD2,
AMER1, AMER3, AMFR, AMH, AMIGO1, AMMECR1, AMMECR1L, AMN1, AMN1-AS1, AMOTL1, AMOTL2, AMPD3, AMZ2, AMZ2P1, ANAPC1, ANAPC10, ANAPC11, ANAPC13, ANAPC15, ANAPC16, ANAPC2, ANAPC4, ANAPC5, ANAPC7, ANG,
ANGEL1, ANGEL2, ANGPTL6, ANKEF1, ANKFY1, ANKH, ANKHD1, ANKHD1-DT, ANKHD1-EIF4EBP3, ANKIB1, ANKLE1, ANKLE2, ANKMY1, ANKMY2, ANKRA2, ANKRD10, ANKRD11, ANKRD11-AS2, ANKRD12, ANKRD13A, ANKRD13B, ANKRD13C, ANKRD13C-DT, ANKRD16, ANKRD17,
ANKRD17-DT, ANKRD18B, ANKRD23, ANKRD24, ANKRD28, ANKRD31, ANKRD33B, ANKRD34A, ANKRD35, ANKRD36, ANKRD36B, ANKRD37, ANKRD39, ANKRD40, ANKRD42, ANKRD42-DT, ANKRD44, ANKRD46, ANKRD49, ANKRD50, ANKRD52, ANKRD53, ANKRD54, ANKRD6, ANKRD65,
ANKRD9, ANKS1A, ANKS3, ANKS6, ANKZF1, ANLN, ANO1, ANO10, ANO6, ANO7, ANO8, ANP32A, ANP32B, ANP32E, ANPEP, ANTKMT, ANTXR1, ANTXR2, ANXA11, ANXA2, ANXA2R, ANXA2R-AS1, ANXA3, ANXA4, ANXA5,
ANXA6, AOPEP, AP000347.2, AP000350.5, AP000547.3, AP000640.1, AP000692.2, AP000769.2, AP000781.1, AP000879.2, AP000894.4, AP000936.1, AP001062.2, AP001107.2, AP001107.3, AP001107.5, AP001160.3, AP001178.1, AP001198.2, AP001267.1, AP001267.2, AP001267.4, AP001269.4, AP001363.2, AP001412.1,
AP001432.1, AP001437.1, AP001453.1, AP001626.1, AP002433.1, AP002478.2, AP003068.1, AP003068.3, AP003119.3, AP003419.2, AP003419.3, AP003555.2, AP004609.1, AP004609.3, AP005329.3, AP006287.2, AP1AR, AP1B1, AP1G1, AP1G2, AP1M1, AP1S1, AP1S2, AP2A1, AP2A2,
AP2B1, AP2M1, AP2S1, AP3B1, AP3B2, AP3D1, AP3M1, AP3M2, AP3S2, AP4B1, AP4E1, AP4M1, AP4S1, AP5B1, AP5M1, AP5S1, AP5Z1, APAF1, APBA3, APBB1, APBB2, APC, APC2, APEX1, APEX2,
APH1A, APH1B, API5, APLF, APLNR, APLP2, APMAP, APOBEC3B, APOBEC3C, APOBEC3D, APOL2, APOLD1, APOM, APOO, APOOL, APPBP2, APPL1, APPL2, APRT, APTX, AQP10, AQP11, AQP3, AQR, ARAP1,
ARAP3, ARB2A, ARCN1, AREG, AREL1, ARF1, ARF3, ARF4, ARF5, ARF6, ARFGAP1, ARFGAP2, ARFGAP3, ARFGEF1, ARFGEF1-DT, ARFGEF2, ARFIP1, ARFIP2, ARFRP1, ARG2, ARGLU1, ARHGAP1, ARHGAP11A, ARHGAP11B-DT, ARHGAP12,
ARHGAP17, ARHGAP18, ARHGAP19, ARHGAP19-SLIT1, ARHGAP21, ARHGAP22, ARHGAP28, ARHGAP29-AS1, ARHGAP30, ARHGAP31-AS1, ARHGAP33, ARHGAP4, ARHGAP40, ARHGAP45, ARHGAP5, ARHGDIA, ARHGEF1, ARHGEF10, ARHGEF11, ARHGEF12, ARHGEF16, ARHGEF17, ARHGEF18, ARHGEF19, ARHGEF2,
ARHGEF2-AS2, ARHGEF25, ARHGEF26, ARHGEF26-AS1, ARHGEF3, ARHGEF37, ARHGEF39, ARHGEF4, ARHGEF40, ARHGEF7, ARID1A, ARID1B, ARID2, ARID3B, ARID4A, ARID4B, ARID5A, ARIH1, ARIH2, ARL1, ARL13B, ARL14EP, ARL15, ARL16, ARL2,
ARL2-SNX15, ARL2BP, ARL3, ARL4A, ARL4C, ARL4D, ARL5A, ARL5B, ARL6IP1, ARL6IP4, ARL6IP5, ARL6IP6, ARL8B, ARMC1, ARMC10, ARMC2, ARMC3, ARMC5, ARMC6, ARMC7, ARMC8, ARMC9, ARMCX5, ARMCX5-GPRASP2, ARMH1,
ARMH3, ARMH4, ARNT, ARPC1A, ARPC1B, ARPC2, ARPC3, ARPC4, ARPC4-TTLL3, ARPC5, ARPC5L, ARPP19, ARRB1, ARRB2, ARRDC1-AS1, ARRDC2, ARRDC3, ARRDC3-AS1, ARRDC4, ARSG, ARSI, ARSK, ART4, ART5, ARV1,
ARVCF, ASAH1, ASAH2B, ASAP1, ASAP3, ASB1, ASB13, ASB16-AS1, ASB6, ASB7, ASB8, ASCC1, ASCC2, ASCC3, ASF1A, ASF1B, ASH2L, ASIC1, ASL, ASNS, ASNSD1, ASPH, ASPHD1, ASPHD2, ASPM,
ASPNAT, ASPSCR1, ASRGL1, ASS1, ASTE1, ASTN2, ASXL1, ASXL2, ATAD1, ATAD2, ATAD2B, ATAD3A, ATAD3B, ATAD5, ATE1, ATF1, ATF2, ATF3, ATF4, ATF5, ATF6, ATF6-DT, ATF6B, ATF7, ATF7-NPFF,
ATF7IP, ATG10, ATG101, ATG13, ATG14, ATG16L1, ATG16L2, ATG2A, ATG2B, ATG3, ATG4A, ATG4B, ATG4C, ATG4D, ATG5, ATG7, ATG9A, ATIC, ATL1, ATL2, ATL3, ATM, ATMIN, ATN1, ATOH8,
ATOSA, ATOSB, ATOX1, ATP10A, ATP10D, ATP11A, ATP13A1, ATP13A2, ATP13A3, ATP13A4, ATP1A1, ATP1A1-AS1, ATP1A2, ATP1A3, ATP1B1, ATP1B2, ATP1B3, ATP23, ATP2A1, ATP2A1-AS1, ATP2A2, ATP2A3, ATP2B1, ATP2B1-AS1, ATP2B4,
ATP2C1, ATP4A, ATP5F1A, ATP5F1B, ATP5F1C, ATP5F1D, ATP5F1E, ATP5IF1, ATP5MC1, ATP5MC2, ATP5MC3, ATP5ME, ATP5MF, ATP5MF-PTCD1, ATP5MFP1, ATP5MG, ATP5MJ, ATP5MK, ATP5PB, ATP5PD, ATP5PF, ATP5PO, ATP6V0A1, ATP6V0A2, ATP6V0B,
ATP6V0C, ATP6V0D1, ATP6V0D1-DT, ATP6V0E1, ATP6V0E2, ATP6V0E2-AS1, ATP6V1A, ATP6V1B2, ATP6V1C1, ATP6V1D, ATP6V1E1, ATP6V1E2, ATP6V1F, ATP6V1G1, ATP6V1G2, ATP6V1G2-DDX39B, ATP6V1H, ATP7A, ATP7B, ATP8A1, ATP8B1, ATP8B1-AS1, ATP8B3, ATP9B, ATPAF1,
ATPAF2, ATPSCKMT, ATR, ATRAID, ATRN, ATRX, ATXN10, ATXN1L, ATXN2, ATXN2L, ATXN3, ATXN7L1, ATXN7L3, ATXN7L3B, AUH, AUNIP, AURKA, AURKAIP1, AURKB, AUTS2, AVEN, AVIL, AVL9, AVPI1, AVPR2,
AXDND1, AXIN1, AXIN2, AXL, AZI2, AZIN1, AZIN2, B2M, B3GALNT2, B3GALT1-AS1, B3GALT4, B3GALT6, B3GALT9, B3GAT3, B3GLCT, B3GNT2, B3GNT3, B3GNT4, B3GNT5, B4GALNT1, B4GALNT3, B4GALNT4, B4GALT1, B4GALT2, B4GALT4,
B4GALT5, B4GALT6, B4GALT7, B4GAT1, B4GAT1-DT, B9D1, BABAM1, BACC1, BACE1, BACE1-AS, BACH2, BAD, BAG1, BAG3, BAG5, BAG6, BAHCC1, BAHD1, BAIAP2, BAIAP2-DT, BAIAP2L1, BAIAP3, BAK1, BAMBI, BANF1,
BANP, BAP1, BARD1, BARHL1, BATF3, BAX, BAZ1A, BAZ1A-AS1, BAZ1B, BAZ2A, BAZ2B, BBC3, BBIP1, BBLN, BBOF1, BBS1, BBS10, BBS12, BBS2, BBS4, BBS5, BBS7, BBS7-DT, BBS9, BBX,
BCAM, BCAN-AS2, BCAP29, BCAR1, BCAR3, BCAS2, BCAS3, BCAS4, BCAT1, BCAT2, BCCIP, BCDIN3D, BCDIN3D-AS1, BCKDHA, BCKDHB, BCKDK, BCL10, BCL2, BCL2L1, BCL2L11, BCL2L12, BCL2L13, BCL2L14, BCL2L2, BCL2L2-PABPN1,
BCL3, BCL6, BCL6B, BCL7B, BCL7C, BCL9, BCL9L, BCLAF1, BCOR, BCORL1, BCR, BCRP2, BCRP8, BCS1L, BDKRB2, BDNF-AS, BDP1, BECN1, BEND3, BEND7, BEST1, BET1, BET1L, BFAR, BFSP1,
BHLHE40, BHLHE40-AS1, BICD1, BICD2, BICDL1, BICDL2, BICRA, BICRA-AS2, BICRAL, BID, BIN1, BIN3, BIRC2, BIRC3, BIRC5, BIRC6, BISPR, BIVM, BKGD, BLCAP, BLK, BLM, BLMH, BLOC1S1, BLOC1S2,
BLOC1S3, BLOC1S4, BLOC1S5, BLOC1S5-TXNDC5, BLOC1S6, BLTP1, BLTP2, BLTP3A, BLTP3B, BLTP3B-DT, BLVRA, BLVRB, BLZF1, BMAL1, BMAL2, BMERB1, BMF, BMI1, BMP1, BMP2K, BMP2K-DT, BMP6, BMP8A, BMPR1A, BMPR2,
BMS1, BMS1P4, BMS1P4-AGAP5, BNIP1, BNIP2, BNIP3, BNIP3L, BOD1, BOD1L1, BOLA1, BOLA3-DT, BOP1, BORA, BORCS5, BORCS7, BORCS8, BPGM, BPHL, BPNT1, BPNT2, BPTF, BRAF, BRAP, BRAT1, BRCA1,
BRCA2, BRCC3, BRD10, BRD2, BRD3, BRD3OS, BRD4, BRD7, BRD8, BRD9, BRF1, BRF2, BRI3, BRI3BP, BRIP1, BRIX1, BRK1, BRME1, BRMS1, BRMS1L, BROX, BRPF1, BRPF3, BRSK1, BRSK2,
BRWD1, BSCL2, BSDC1, BSG, BSN, BSN-DT, BST2, BTAF1, BTBD10, BTBD19, BTBD2, BTBD3, BTBD7, BTBD8, BTBD9, BTD, BTF3L4, BTF3P14, BTG1, BTG2, BTG2-DT, BTG3, BTG3-AS1, BTK, BTN2A2,
BTNL12P, BTNL9, BTRC, BUB1, BUB1B, BUB3, BUD13, BUD13-DT, BUD23, BUD31, BX284668.6, BX323046.1, BYSL, BZW1, BZW1-AS1, BZW2, C10orf143, C10orf53, C10orf88, C10orf88B, C10orf95-AS1, C11orf21, C11orf24, C11orf58, C11orf65,
C11orf68, C11orf71, C11orf91, C11orf96, C11orf98, C12orf43, C12orf57, C12orf60, C12orf75, C12orf76, C14orf119, C14orf39, C14orf93, C15orf40, C15orf61, C16orf46, C16orf86, C16orf95, C16orf95-DT, C17orf100, C17orf113, C17orf114, C17orf58, C17orf67, C17orf75,
C18orf32, C18orf54, C19orf25, C19orf38, C19orf44, C19orf47, C19orf48P, C19orf53, C19orf67, C19orf73, C19orf81, C19orf84, C1D, C1GALT1, C1GALT1C1, C1GALT1C1L, C1orf159, C1orf174, C1orf21, C1orf21-DT, C1orf216, C1orf220, C1orf226, C1orf35, C1orf50,
C1orf52, C1orf53, C1orf56, C1orf74, C1QBP, C1QL1, C1QL4, C1QTNF5, C1QTNF6, C1RL, C1RL-AS1, C2, C20orf96, C21orf58, C21orf91, C22orf39, C22orf46P, C2CD2, C2CD2L, C2CD3, C2CD4A, C2CD4B, C2CD4C, C2CD5, C2orf15,
C2orf42, C2orf69, C2orf76, C2orf92, C3, C3AR1, C3orf38, C3orf52, C3orf86P, C4orf33, C4orf36, C4orf46, C5orf15, C5orf22, C5orf24, C5orf34, C5orf63, C6orf120, C6orf136, C6orf47, C6orf52, C6orf62, C6orf89, C7orf25, C7orf57,
C8G, C8orf33, C8orf44, C8orf58, C8orf76, C8orf82, C8orf88, C9, C9orf163, C9orf40, C9orf43, C9orf72, C9orf78, C9orf85, CA1, CA11, CA13, CA2, CA5B, CA5BP1, CAAP1, CAB39, CAB39L, CABIN1, CABLES2,
CABP4, CACHD1, CACNA1A, CACNA1E, CACNA1G, CACNA2D2, CACNA2D4, CACNB1, CACNB3, CACNG2, CACTIN, CACTIN-AS1, CACUL1, CACYBP, CAD, CADM1, CADM2, CADM4, CADPS2, CAGE1, CALB1, CALB2, CALCB, CALCOCO1, CALCOCO2,
CALM1, CALM2, CALM3, CALML6, CALR, CALR3, CALU, CAMK2B, CAMK2G, CAMK2N2, CAMKK1, CAMKK2, CAMKMT, CAMLG, CAMSAP1, CAMTA1, CAMTA2, CAND1, CAND2, CANT1, CANX, CAP1, CAP1P2, CAPG, CAPN1,
CAPN1-AS1, CAPN10, CAPN10-DT, CAPN12, CAPN14, CAPN15, CAPN2, CAPN3, CAPN5, CAPN7, CAPNS1, CAPRIN1, CAPRIN2, CAPS2, CAPZA1, CAPZA2, CAPZB, CARD10, CARD14, CARD19, CARD8, CARF, CARHSP1, CARHSP1-DT, CARM1,
CARMIL1, CARMIL2, CARNMT1, CARS1, CARS2, CASC11, CASC2, CASC3, CASD1, CASK, CASKIN2, CASP2, CASP3, CASP6, CASP7, CASP8, CASP8AP2, CASP9, CAST, CASTOR1, CASTOR3P, CASZ1, CAT, CATIP-AS1, CATSPER1,
CATSPER2P1, CATSPERD, CATSPERG, CATSPERQ, CAV1, CAV2, CAV2-DT, CBARP, CBFA2T2, CBFA2T3, CBL, CBLB, CBLL1, CBLN1, CBLN3, CBR3-AS1, CBR4, CBX1, CBX2, CBX3, CBX3P2, CBX4, CBX5, CBX6, CBX7,
CBY1, CC2D1A, CC2D1B, CC2D2B, CCAR1, CCDC102B, CCDC106, CCDC107, CCDC110, CCDC112, CCDC117, CCDC12, CCDC121, CCDC124, CCDC125, CCDC126, CCDC127, CCDC13, CCDC134, CCDC136, CCDC137, CCDC138, CCDC14, CCDC142, CCDC146,
CCDC148, CCDC15, CCDC150, CCDC152, CCDC157, CCDC159, CCDC162P, CCDC163, CCDC167, CCDC169, CCDC169-SOHLH2, CCDC171, CCDC174, CCDC175, CCDC18, CCDC183, CCDC190, CCDC191, CCDC194, CCDC25, CCDC27, CCDC28A, CCDC28A-AS1, CCDC28B, CCDC3,
CCDC30, CCDC32, CCDC34, CCDC40, CCDC43, CCDC47, CCDC51, CCDC57, CCDC59, CCDC6, CCDC61, CCDC63, CCDC66, CCDC7, CCDC71, CCDC71L, CCDC74A, CCDC77, CCDC8, CCDC82, CCDC83, CCDC85C, CCDC86, CCDC87, CCDC88A,
CCDC88B, CCDC9, CCDC90B, CCDC91, CCDC92, CCDC92B, CCDC93, CCDC97, CCDC9B, CCHCR1, CCL15, CCM2, CCM2L, CCNA2, CCNB1, CCNB1IP1, CCNB2, CCNC, CCND1, CCND2, CCND2-AS1, CCND3, CCNDBP1, CCNE1, CCNE2,
CCNF, CCNG1, CCNG2, CCNH, CCNI, CCNJ, CCNJL, CCNK, CCNL1, CCNL2, CCNO, CCNO-DT, CCNQ, CCNT1, CCNT2, CCNY, CCNYL1, CCP110, CCPG1, CCR3, CCR5AS, CCR7, CCRL2, CCS, CCSAP,
CCT2, CCT3, CCT4, CCT5, CCT6A, CCT6B, CCT6P1, CCT6P3, CCT7, CCT8, CCZ1P1, CD101-AS1, CD164, CD19, CD24, CD244, CD247, CD274, CD2BP2, CD320, CD3D, CD46, CD46P1, CD47, CD55,
CD58, CD59, CD63, CD63-AS1, CD72, CD81, CD81-AS1, CD82, CD83, CD99, CD99L2, CD99P1, CDADC1, CDAN1, CDC123, CDC14A, CDC14B, CDC16, CDC20, CDC20-DT, CDC20B, CDC23, CDC25A, CDC25B, CDC25C,
CDC26, CDC27, CDC34, CDC37, CDC37L1, CDC37L1-DT, CDC40, CDC42, CDC42BPA, CDC42BPB, CDC42EP2, CDC42EP4, CDC42SE1, CDC42SE2, CDC45, CDC50A, CDC5L, CDC6, CDC7, CDC73, CDCA2, CDCA3, CDCA4, CDCA5, CDCA7,
CDCA7L, CDCA8, CDH13-AS2, CDH15, CDH23, CDH24, CDH4, CDHR2, CDHR3, CDIN1, CDK1, CDK10, CDK11A, CDK11B, CDK12, CDK13, CDK16, CDK17, CDK18, CDK19, CDK2, CDK20, CDK2AP1, CDK2AP2, CDK4,
CDK5, CDK5R1, CDK5R2, CDK5RAP1, CDK5RAP2, CDK5RAP3, CDK6, CDK6-AS1, CDK7, CDK8, CDK9, CDKAL1, CDKL1, CDKL3, CDKL5, CDKN1A, CDKN1B, CDKN1C, CDKN2A, CDKN2AIP, CDKN2B-AS1, CDKN2C, CDKN2D, CDKN3, CDNF,
CDON, CDPF1, CDR2, CDR2-DT, CDRT15P3, CDS1, CDS2, CDT1, CDV3, CDYL, CEACAM20, CEBPA, CEBPA-DT, CEBPB-AS1, CEBPD, CEBPG, CEBPZ, CELF1, CELF2, CELF4, CELF5, CELF6, CELSR1, CELSR2, CELSR3,
CEMIP2, CEMP1, CENATAC, CEND1, CENPA, CENPB, CENPBD1P, CENPC, CENPE, CENPF, CENPH, CENPI, CENPK, CENPL, CENPM, CENPN, CENPO, CENPP, CENPQ, CENPS, CENPS-CORT, CENPT, CENPU, CENPV, CENPW,
CENPX, CEP104, CEP112, CEP120, CEP128, CEP131, CEP135, CEP15, CEP152, CEP162, CEP164, CEP170, CEP170B, CEP19, CEP192, CEP20, CEP250, CEP290, CEP295, CEP350, CEP41, CEP43, CEP44, CEP55, CEP57,
CEP57L1, CEP63, CEP68, CEP70, CEP72, CEP76, CEP78, CEP83, CEP83-DT, CEP85, CEP85L, CEP89, CEP95, CEPT1, CERCAM, CERK, CERS2, CERS4, CERS5, CERS6, CERT1, CES2, CES3, CES4A, CETN2,
CETN3, CETN3-AS1, CFAP119, CFAP126, CFAP144, CFAP184, CFAP20, CFAP206, CFAP20DC, CFAP210, CFAP221, CFAP251, CFAP263, CFAP276, CFAP298, CFAP298-TCP10L, CFAP36, CFAP410, CFAP418, CFAP418-AS1, CFAP43, CFAP45, CFAP52, CFAP54, CFAP57,
CFAP58, CFAP58-DT, CFAP68, CFAP69, CFAP74, CFAP95, CFAP95-DT, CFAP96, CFAP97, CFAP99, CFDP1, CFI, CFL1, CFL1P1, CFL2, CFLAR, CGB2, CGB7, CGGBP1, CGN, CGRRF1, CHAC1, CHAC2, CHAF1A, CHAF1B,
CHAMP1, CHCHD1, CHCHD10, CHCHD2, CHCHD2P1, CHCHD3, CHCHD4, CHCHD6, CHCHD7, CHCT1, CHD1, CHD1L, CHD2, CHD4, CHD7, CHD8, CHD9, CHDH, CHEK1, CHEK2, CHERP, CHFR, CHIC2, CHID1, CHIT1,
CHKA, CHKB, CHKB-CPT1B, CHKB-DT, CHLSN, CHM, CHML, CHMP1A, CHMP1B, CHMP1B2P, CHMP2A, CHMP2B, CHMP4A, CHMP4B, CHMP4C, CHMP5, CHMP6, CHMP7, CHN1, CHORDC1, CHP1, CHPF, CHPF2, CHPT1, CHRAC1,
CHROMR, CHST10, CHST11, CHST12, CHST14, CHST2, CHSY1, CHSY3, CHTF18, CHTF8, CHTOP, CHUK, CHURC1, CHURC1-FNTB, CIAO1, CIAO2A, CIAO2B, CIAO3, CIAPIN1, CIB1, CIB2, CIBAR1, CIBAR1-DT, CIC, CIDEB,
CIDECP1, CILK1, CILP, CILP2, CIMAP3, CIMIP5, CIMIP6, CINP, CIP2A, CIPC, CIRBP, CIRBP-AS1, CIRSR, CISD1, CISD2, CISD3, CIT, CITED2, CITED4, CIZ1, CKAP2, CKAP2-DT, CKAP2L, CKAP5, CKB,
CKLF, CKLF-CMTM1, CKMT2-AS1, CKS1B, CKS2, CLASP1, CLASP2, CLASRP, CLBA1, CLCC1, CLCF1, CLCN2, CLCN3, CLCN5, CLCN6, CLCN7, CLDN1, CLDN12, CLDN14-AS1, CLDN16, CLDN23, CLDN5, CLDN6, CLDN7, CLDND1,
CLDND1-AS1, CLEC16A, CLEC1A, CLEC2D, CLGN, CLHC1, CLIC1, CLIC3, CLIC4, CLINT1, CLIP2, CLK1, CLK2, CLK3, CLK4, CLMB, CLN3, CLN5, CLN6, CLN8, CLN8-AS1, CLNS1A, CLOCK, CLP1, CLPB,
CLPP, CLPS, CLPTM1, CLPTM1L, CLPX, CLSPN, CLSTN1, CLTA, CLTB, CLTC, CLTCL1, CLU, CLUH, CLUHP3, CLUL1, CLYBL, CMAHP, CMBL, CMC1, CMC2, CMC4, CMIP, CMPK2, CMTM3, CMTM4,
CMTM6, CMTR1, CMTR2, CNBD2, CNBP, CNDP2, CNEP1R1, CNGA1, CNGA4, CNGB1, CNIH1, CNIH2, CNIH4, CNKSR3, CNN2, CNN3, CNNM2, CNNM4, CNOT1, CNOT10, CNOT11, CNOT12, CNOT2, CNOT3, CNOT4,
CNOT6, CNOT6L, CNOT7, CNOT8, CNOT9, CNP, CNPPD1, CNPY2, CNPY4, CNRIP1, CNST, CNTD1, CNTLN, CNTN4, CNTNAP2, CNTRL, CNTROB, COA1, COA3, COA4, COA5, COA7, COA8, COASY, COG1,
COG2, COG3, COG4, COG5, COG6, COG7, COG8, COIL, COL13A1, COL16A1, COL19A1, COL23A1, COL27A1, COL4A2, COL6A2, COL6A4P1, COL8A2, COL9A2, COL9A3, COLEC11, COLGALT1, COMMD1, COMMD10, COMMD2, COMMD3,
COMMD3-BMI1, COMMD4, COMMD5, COMMD6, COMMD8, COMMD9, COMT, COMTD1, COP1, COPA, COPB1, COPB2, COPB2-DT, COPE, COPG1, COPRS, COPS2, COPS3, COPS4, COPS5, COPS6, COPS7A, COPS7B, COPS8, COPS8-DT,
COPS9, COPZ1, COQ10A, COQ10B, COQ4, COQ5, COQ6, COQ7, COQ7-DT, COQ8A, COQ8B, COQ9, CORO1A, CORO1C, CORO2A, CORO6, CORO7, CORO7-PAM16, COSMOC, COTL1, COX10, COX10-DT, COX11, COX14, COX15,
COX16, COX17, COX18, COX19, COX20, COX4I1, COX5A, COX5B, COX6A1, COX6B2, COX6C, COX6CP15, COX6CP5, COX7A2, COX7A2L, COX7B, COX7C, COX8A, COXFA4, CP, CPAMD8, CPAP, CPB2-AS1, CPD, CPEB2,
CPEB2-DT, CPEB3, CPEB4, CPED1, CPLANE1, CPLANE2, CPLX1, CPLX3, CPM, CPNE1, CPNE2, CPNE5, CPNE7, CPNE8, CPNE9, CPOX, CPPED1, CPS1, CPSF1, CPSF2, CPSF3, CPSF4, CPSF6, CPSF7, CPT1A,
CPT1C, CPT2, CPTP, CR1L, CR2, CRABP2, CRACD, CRADD, CRAMP1, CRAT, CRB2, CRBN, CRCP, CREB3, CREB3L1, CREB3L2, CREB3L2-AS1, CREB3L4, CREBBP, CREBL2, CREBRF, CREBZF, CREG1, CRELD1, CRELD2,
CREM, CRK, CRKL, CRLF1, CRLF3, CRLS1, CRNKL1, CROCC, CROCCP2, CROCCP3, CROT, CRPPA-AS1, CRTAP, CRTC1, CRTC3, CRTC3-AS1, CRY1, CRY2, CRYBB2P1, CRYBG2, CRYBG3, CRYL1, CRYZ, CRYZL1, CS,
CSAD, CSAG1, CSAG4, CSDE1, CSE1L, CSE1L-DT, CSF1, CSF3, CSGALNACT2, CSGALNACT2-DT, CSK, CSKMT, CSNK1A1, CSNK1D, CSNK1E, CSNK1G1, CSNK1G3, CSNK2A2, CSNK2B, CSPG5, CSPP1, CSRNP1, CSRNP2, CSRP1, CSRP1-AS1,
CSRP2, CSTF1, CSTF2, CSTF2T, CSTF3, CSTF3-DT, CSTPP1, CT62, CT66, CT70, CTB-30L5.1, CTBP1, CTBP1-DT, CTBP2, CTBS, CTCF, CTCFL, CTDNEP1, CTDP1, CTDSP1, CTDSP2, CTDSPL, CTDSPL2, CTF1, CTH,
CTHRC1, CTIF, CTNNAL1, CTNNB1, CTNNBIP1, CTNNBL1, CTNND1, CTNND2, CTNS, CTPS1, CTR9, CTSA, CTSB, CTSC, CTSD, CTSF, CTSH, CTSL, CTSV, CTSZ, CTTN, CTTNBP2, CTTNBP2NL, CTU1, CTU2,
CUEDC1, CUEDC2, CUL1, CUL2, CUL3, CUL4A, CUL4B, CUL5, CUL9, CUTA, CUTC, CUX1, CWC15, CWC22, CWC25, CWC27, CWF19L1, CWF19L2, CXCL1, CXCL12, CXCL2, CXCL3, CXCR4, CXorf38, CXorf58
